Organism: Homo sapiens
Source: Harmonizome dataset DisGeNET Gene-Disease Associations
Set type: disease
Association: gene-disease associations curated from genetic association studies
Measurement: genetic association by data aggregation from genome-wide association and other genetic association studies

Genes (32):
- ADAMTS13 (ADAM metallopeptidase with thrombospondin type 1 motif 13)
- ANGPT2 (angiopoietin 2)
- B2M (beta-2-microglobulin)
- BCL2 (BCL2 apoptosis regulator)
- BCL6 (BCL6 transcription repressor)
- CCND1 (cyclin D1)
- CD163 (CD163 molecule)
- CD38 (CD38 molecule)
- CD40LG (CD40 ligand)
- CDC25A (cell division cycle 25A)
- CRP (C-reactive protein)
- CXCR3 (C-X-C motif chemokine receptor 3)
- CXCR4 (C-X-C motif chemokine receptor 4)
- FANCB (FA complementation group B)
- GZMB (granzyme B)
- IL6 (interleukin 6)
- KIT (KIT proto-oncogene, receptor tyrosine kinase)
- LAIR1 (leukocyte associated immunoglobulin like receptor 1)
- LOC102723407 (immunoglobulin heavy variable 4-38-2-like)
- LOC102724971 (putative V-set and immunoglobulin domain-containing-like protein IGHV4OR15-8)
- LOC105379528
- MRE11 (MRE11 double strand break repair nuclease)
- MYCN (MYCN proto-oncogene, bHLH transcription factor)
- MYD88 (MYD88 innate immune signal transduction adaptor)
- NR0B2 (nuclear receptor subfamily 0 group B member 2)
- PRIMA1 (proline rich membrane anchor 1)
- PTPN11 (protein tyrosine phosphatase non-receptor type 11)
- PTPN6 (protein tyrosine phosphatase non-receptor type 6)
- RAD50 (RAD50 double strand break repair protein)
- RPA1 (replication protein A1)
- SMUG1 (single-strand-selective monofunctional uracil-DNA glycosylase 1)
- ZAP70 (zeta chain of T cell receptor associated protein kinase 70)

Gene list: Bone Marrow Infiltration
Link: https://www.disgenet.org/browser/0/1/0/C3854434
